heart development (GO:0007507)
Rattus norvegicus, miEAA, GO Annotations indirect mature

microRNAs (40):
- rno-miR-34a-5p
- rno-miR-664-3p
- rno-miR-9a-5p
- rno-miR-206-3p
- rno-miR-21-5p
- rno-miR-181a-5p
- rno-miR-132-3p
- rno-miR-31a-5p
- rno-miR-222-3p
- rno-miR-145-5p
- rno-miR-212-3p
- rno-miR-221-3p
- rno-miR-499-5p
- rno-miR-21-3p
- rno-miR-1-3p
- rno-miR-290
- rno-miR-144-3p
- rno-miR-125a-5p
- rno-let-7d-5p
- rno-miR-338-3p
- rno-miR-133a-5p
- rno-miR-30c-5p
- rno-miR-200a-3p
- rno-miR-30e-5p
- rno-miR-27a-3p
- rno-miR-216a-5p
- rno-miR-30b-5p
- rno-miR-26b-5p
- rno-miR-34a-3p
- rno-miR-208a-3p
- rno-miR-27b-3p
- rno-miR-382-5p
- rno-miR-30a-5p
- rno-miR-26a-5p
- rno-miR-101a-3p
- rno-miR-27a-5p
- rno-miR-130a-3p
- rno-miR-351-5p
- rno-miR-29a-3p
- rno-miR-29b-3p
